GO term: G protein-coupled serotonin receptor activity
Species: Sus scrofa
Database: Gene Ontology annotations
Description: Combining with the biogenic amine serotonin and transmitting the signal across the membrane by activating an associated G-protein. Serotonin (5-hydroxytryptamine) is a neurotransmitter and hormone found in vertebrates and invertebrates.
Identifier: GO:0004993
Synonyms: 5-HT receptor; 5-hydroxytryptamine receptor; G protein coupled serotonin receptor activity; G-protein coupled serotonin receptor activity
Parent terms: is a G protein-coupled amine receptor activity
Child terms with annotated genes: Gi/o-coupled serotonin receptor activity (4); Gq/11-coupled serotonin receptor activity (3)
Aspect: molecular function
Evidence codes: IBA biological aspect of ancestor; IEA electronic annotation; ISS sequence or structural similarity

Genes annotated directly (7):
- DRD1 (dopamine receptor D1): enables, IBA
- DRD4 (dopamine receptor D4): enables, IBA
- HTR1A (5-hydroxytryptamine receptor 1A): enables, IEA
- HTR1B (5-hydroxytryptamine receptor 1B): enables, IEA; IBA; ISS
- HTR1D (5-hydroxytryptamine receptor 1D): enables, IEA; IBA; ISS
- HTR1E (5-hydroxytryptamine receptor 1E): enables, IEA; IBA; ISS
- HTR4 (5-hydroxytryptamine receptor 4): enables, IEA; ISS

Genes annotated directly: enables, IEA; IBA (7):
- HTR1F (5-hydroxytryptamine receptor 1F)
- HTR2A (5-hydroxytryptamine receptor 2A)
- HTR2B (5-hydroxytryptamine receptor 2B)
- HTR2C (5-hydroxytryptamine receptor 2C)
- HTR6 (5-hydroxytryptamine receptor 6)
- HTR7 (5-hydroxytryptamine receptor 7)
- LOC100154782
